# G39595FH

Organism: Homo sapiens
Source: Harmonizome dataset GlyGen Glycosylated Proteins
Set type: glycan
Association: protein-ligand (chemical) associations curated from protein association studies
Measurement: association by literature curation

Genes (66):
- CSF1R (colony stimulating factor 1 receptor)
- KRT9 (keratin 9)
- LAMA2 (laminin subunit alpha 2)
- F5 (coagulation factor V)
- ACE2 (angiotensin converting enzyme 2)
- VNN1 (vanin 1)
- BGN (biglycan)
- APOF (apolipoprotein F)
- F8 (coagulation factor VIII)
- APOB (apolipoprotein B)
- ITGA5 (integrin subunit alpha 5)
- CFHR3 (complement factor H related 3)
- ADGRF5 (adhesion G protein-coupled receptor F5)
- APOD (apolipoprotein D)
- HOXB3 (homeobox B3)
- ITIH4 (inter-alpha-trypsin inhibitor heavy chain 4)
- LEPR (leptin receptor)
- GOLM1 (golgi membrane protein 1)
- PTGDS (prostaglandin D2 synthase)
- MMRN2 (multimerin 2)
- CDH5 (cadherin 5)
- YIPF3 (Yip1 domain family member 3)
- CD44 (CD44 molecule (IN blood group))
- THPO (thrombopoietin)
- CP (ceruloplasmin)
- MEGF8 (multiple EGF like domains 8)
- MMRN1 (multimerin 1)
- LTBP1 (latent transforming growth factor beta binding protein 1)
- FMOD (fibromodulin)
- NAV2 (neuron navigator 2)
- SERPINA1 (serpin family A member 1)
- ORM2 (orosomucoid 2)
- HYOU1 (hypoxia up-regulated 1)
- IGDCC4 (immunoglobulin superfamily DCC subclass member 4)
- NELL1 (neural EGFL like 1)
- ART4 (ADP-ribosyltransferase 4 (inactive) (Dombrock blood group))
- CD59 (CD59 molecule (CD59 blood group))
- LUM (lumican)
- IGHE (immunoglobulin heavy constant epsilon)
- VWF (von Willebrand factor)
- SERPINA3 (serpin family A member 3)
- LGALS3BP (galectin 3 binding protein)
- HPX (hemopexin)
- SERPINA6 (serpin family A member 6)
- FCGBP (Fc gamma binding protein)
- CLU (clusterin)
- ATRN (attractin)
- HP (haptoglobin)
- NAGA (alpha-N-acetylgalactosaminidase)
- C1R (complement C1r)
- TNC (tenascin C)
- TNXB (tenascin XB)
- UMOD (uromodulin)
- ATP1B1 (ATPase Na+/K+ transporting subunit beta 1)
- KNG1 (kininogen 1)
- PLXNB2 (plexin B2)
- ORM1 (orosomucoid 1)
- PTPRK (protein tyrosine phosphatase receptor type K)
- MSLN (mesothelin)
- IGHM (immunoglobulin heavy constant mu)
- EPO (erythropoietin)
- LAMP2 (lysosome associated membrane protein 2)
- ITGB1 (integrin subunit beta 1)
- LRP1 (LDL receptor related protein 1)
- F9 (coagulation factor IX)
- LAMP1 (lysosome associated membrane protein 1)

Link: https://glygen.org/glycan/G39595FH
